Organism: Xenopus tropicalis
Source: Alliance of Genome Resources disease annotations
Evidence codes: IEA electronic annotation

Associated genes (22):
- il1b (interleukin 1 beta): implicated via orthology, IEA based on Il1b (Rno)
- LOC100485197 (mucin-2): marker via orthology, IEA based on Muc2 (Rno)
- muc4.2 (mucin 4 gene 2): marker via orthology, IEA based on Muc4 (Rno)
- gstt1 (glutathione S-transferase theta 1): implicated via orthology, IEA based on GSTT1 (Hsa)
- LOC100485405 (mucin-2): marker via orthology, IEA based on Muc2 (Rno)
- pcna (proliferating cell nuclear antigen): marker via orthology, IEA based on Pcna (Rno)
- mki67 (marker of proliferation Ki-67): marker via orthology, IEA based on Mki67 (Rno)
- LOC100490280 (mucin-2): marker via orthology, IEA based on Muc2 (Rno)
- LOC100494747 (mucin-2): marker via orthology, IEA based on Muc2 (Rno)
- LOC100498375 (mucin-2): marker via orthology, IEA based on Muc2 (Rno)
- LOC100485319 (mucin-4): marker via orthology, IEA based on Muc4 (Rno)
- muc4 (mucin 4, cell surface associated): marker via orthology, IEA based on Muc4 (Rno)
- LOC100497756 (mucin-2): marker via orthology, IEA based on Muc2 (Rno)
- ulk1 (unc-51 like autophagy activating kinase 1): implicated via orthology, IEA based on Ulk1 (Rno)
- LOC105946938 (interleukin-1 beta-like): implicated via orthology, IEA based on Il1b (Rno)
- LOC100494113 (mucin-2): marker via orthology, IEA based on Muc2 (Rno)
- muc2 (mucin 2, oligomeric mucus/gel-forming): marker via orthology, IEA based on Muc2 (Rno)
- nos2 (nitric oxide synthase 2): marker via orthology, IEA based on Nos2 (Rno)
- prtn3 (proteinase 3): implicated via orthology, IEA based on Elane (Rno)
- LOC100492329 (mucin-2): marker via orthology, IEA based on Muc2 (Rno)
- LOC100485356 (mucin-2): marker via orthology, IEA based on Muc2 (Rno)
- LOC100498223 (mucin-2): marker via orthology, IEA based on Muc2 (Rno)

Disease: mucositis
A gastrointestinal system disease that is characterized by painful inflammation and ulceration of the mucous membranes lining the digestive tract.
Identifier: DOID:0080178
Synonyms: mucositides
Parent terms: is a gastroenteritis; is a mouth disease
